microRNA set: ZDHHC17
Species: Homo sapiens
Database: miEAA, NPInter mature

microRNAs (206):
hsa-miR-216a-3p, hsa-miR-33b-3p, hsa-miR-487a-3p, hsa-miR-2115-3p, hsa-miR-466, hsa-miR-1283, hsa-miR-589-3p, hsa-miR-302d-3p, hsa-miR-1260a, hsa-miR-134-5p, hsa-miR-30b-3p, hsa-miR-629-3p, hsa-miR-571, hsa-miR-379-3p, hsa-miR-520d-3p, hsa-miR-889-3p, hsa-miR-92a-1-5p, hsa-miR-3168, hsa-miR-489-3p, hsa-miR-372-3p, hsa-miR-622, hsa-miR-382-3p, hsa-miR-873-5p, hsa-miR-3170, hsa-miR-34c-3p,
hsa-miR-3182, hsa-miR-222-3p, hsa-miR-649, hsa-miR-4263, hsa-miR-876-5p, hsa-miR-3163, hsa-miR-148a-3p, hsa-miR-1913, hsa-miR-192-3p, hsa-miR-574-3p, hsa-miR-195-3p, hsa-miR-182-3p, hsa-miR-2278, hsa-miR-3065-3p, hsa-miR-630, hsa-miR-323b-3p, hsa-miR-29c-3p, hsa-miR-181b-3p, hsa-miR-514a-3p, hsa-miR-1284, hsa-miR-154-3p, hsa-miR-758-3p, hsa-miR-361-3p, hsa-miR-99a-3p, hsa-miR-520f-3p,
hsa-miR-548a-5p, hsa-miR-31-3p, hsa-miR-1265, hsa-miR-144-3p, hsa-miR-26a-1-3p, hsa-miR-494-3p, hsa-miR-205-3p, hsa-miR-20a-3p, hsa-miR-2052, hsa-miR-885-3p, hsa-miR-130b-3p, hsa-miR-514b-3p, hsa-miR-520e-3p, hsa-miR-1260b, hsa-miR-590-3p, hsa-miR-302a-3p, hsa-miR-330-3p, hsa-miR-548k, hsa-miR-642a-5p, hsa-miR-301a-3p, hsa-miR-1323, hsa-miR-29a-3p, hsa-miR-27b-3p, hsa-miR-4266, hsa-miR-520d-5p,
hsa-miR-155-3p, hsa-miR-520c-3p, hsa-miR-380-3p, hsa-miR-548v, hsa-miR-93-3p, hsa-miR-324-3p, hsa-miR-181c-3p, hsa-miR-3189-3p, hsa-miR-106a-3p, hsa-miR-7-2-3p, hsa-miR-10b-3p, hsa-miR-30c-1-3p, hsa-miR-4269, hsa-miR-593-3p, hsa-miR-181a-3p, hsa-miR-1206, hsa-miR-513a-3p, hsa-miR-576-3p, hsa-miR-181d-5p, hsa-miR-30d-3p, hsa-miR-3145-3p, hsa-miR-374b-3p, hsa-miR-606, hsa-miR-27a-3p, hsa-miR-28-3p,
hsa-miR-601, hsa-miR-373-3p, hsa-miR-3118, hsa-miR-18a-3p, hsa-miR-203a-3p, hsa-miR-5590-3p, hsa-miR-548l, hsa-miR-520b-3p, hsa-miR-1298-5p, hsa-miR-26a-2-3p, hsa-miR-3164, hsa-miR-302e, hsa-miR-1183, hsa-miR-1229-3p, hsa-miR-101-3p, hsa-miR-140-3p, hsa-miR-548d-3p, hsa-miR-363-3p, hsa-miR-135b-3p, hsa-miR-3196, hsa-miR-338-3p, hsa-miR-301b-3p, hsa-miR-586, hsa-miR-409-3p, hsa-miR-26b-3p,
hsa-miR-936, hsa-miR-548i, hsa-miR-142-3p, hsa-miR-1247-5p, hsa-miR-219a-1-3p, hsa-miR-548n, hsa-miR-1244, hsa-miR-3158-3p, hsa-miR-149-3p, hsa-miR-16-2-3p, hsa-miR-581, hsa-miR-20b-3p, hsa-miR-516a-3p, hsa-miR-23c, hsa-miR-488-3p, hsa-miR-211-5p, hsa-miR-370-3p, hsa-miR-193b-3p, hsa-miR-16-1-3p, hsa-miR-592, hsa-miR-204-5p, hsa-miR-548o-3p, hsa-miR-148b-3p, hsa-miR-640, hsa-miR-3120-3p,
hsa-miR-124-3p, hsa-miR-4273, hsa-miR-3119, hsa-miR-548c-3p, hsa-miR-526b-3p, hsa-miR-3143, hsa-miR-188-3p, hsa-miR-10a-3p, hsa-miR-323a-3p, hsa-miR-499a-3p, hsa-miR-2277-3p, hsa-miR-580-3p, hsa-miR-496, hsa-miR-519d-3p, hsa-miR-325, hsa-miR-3136-5p, hsa-miR-3180-3p, hsa-miR-181b-5p, hsa-miR-490-3p, hsa-miR-4256, hsa-miR-3161, hsa-miR-500a-3p, hsa-miR-30a-3p, hsa-miR-765, hsa-miR-326,
hsa-miR-130a-3p, hsa-miR-302b-3p, hsa-miR-532-3p, hsa-miR-3186-3p, hsa-miR-1226-3p, hsa-miR-183-3p, hsa-miR-584-5p, hsa-miR-151a-3p, hsa-miR-30e-3p, hsa-miR-3173-3p, hsa-miR-152-3p, hsa-miR-524-3p, hsa-miR-512-3p, hsa-miR-135a-5p, hsa-miR-4251, hsa-miR-454-3p, hsa-miR-493-3p, hsa-miR-4262, hsa-miR-221-3p, hsa-miR-29b-2-5p, hsa-miR-485-3p, hsa-miR-4287, hsa-miR-4282, hsa-miR-6893-3p, hsa-miR-335-3p,
hsa-miR-186-3p, hsa-miR-196b-3p, hsa-miR-1236-3p, hsa-miR-106b-3p, hsa-miR-411-3p, hsa-miR-520a-5p
